# actin cytoskeleton

Organism: Aspergillus nidulans FGSC A4
Source: Gene Ontology annotations
Aspect: cellular component
Evidence codes: IBA biological aspect of ancestor; IEA electronic annotation

The part of the cytoskeleton (the internal framework of a cell) composed of actin and associated proteins. Includes actin cytoskeleton-associated complexes.

Genes annotated directly (2):
- ANIA_08862 (myosin 2): is active in, IBA | located in, IEA
- ANIA_02317 (cofilin): is active in, IBA | located in, IEA

Genes annotated directly: located in, IEA (5):
ANIA_00306, ANIA_04919, ANIA_05778, ANIA_08698, sepA

Genes annotated directly: is active in, IBA (9):
- acnA
- ANIA_00837 (putative gelsolin repeat protein)
- ANIA_01306 (gelsolin family protein)
- ANIA_01935 (calponin homology domain protein)
- ANIA_02516 (amphiphysin)
- ANIA_07760 (BAR and SH3 domain-containing protein)
- ANIA_08831 (amphiphysin-like protein RVS161)
- ANIA_09359 (putative chromatin remodeling complex subunit (Arp9))
- myoA

Further genes annotated to more specific terms (44):
- ANIA_01768 (uncharacterized protein)
- ANIA_00605 (phosphatidate phosphatase App1 family protein)
- capA (adenylate cyclase-binding protein)
- ANIA_10942 (WD40 repeat domain-containing protein)
- ANIA_05022 (dynactin subunit 5)
- csmB (protein csmB)
- ANIA_05686 (tropomyosin tpmA)
- cap1
- ANIA_01953 (actin-related protein ArpA)
- sac6 (fimbrin)
- ANIA_10288 (uncharacterized protein)
- ANIA_06732 (putative cytokinesis EF-hand protein Cdc4)
- ANIA_00184 (GMF family protein)
- ANIA_10980 (uncharacterized protein)
- ANIA_00673 (actin-related protein 2)
- ANIA_04963 (formin-binding protein HOF1)
- cdcA (phosphoprotein phosphatase CDC14)
- ANIA_00267 (putative calmodulin)
- ANIA_11139 (uncharacterized protein)
- ANIA_04168 (SYLF and SH3 domain-containing protein)
- ANIA_01462 (cytoskeletal protein-binding protein SLA1)
- pan1 (actin cytoskeleton-regulatory complex protein PAN1)
- ANIA_04706 (type II myosin)
- cap2 (F-actin-capping protein subunit beta)
- ANIA_03185 (protein arp11)
- ANIA_02756 (protein slaB)
- end3 (cytoskeletal adaptor protein SagA)
- ANIA_07289 (twinfilin)
- ANIA_04085 (protein phosphatase 2A structural subunit TPD3)
- ANIA_09463 (putative Ras GTPase activating protein)
- ANIA_07707 (alpha-actinin, sarcomeric (f-actin cross linking protein))
- ANIA_10714 (phosphatidate phosphatase App1 family protein)
- ANIA_04917 (protein nudR)
- csmA
- ANIA_11104 (WASP family protein)
- ANIA_08751 (serine/threonine-protein kinase sidB)
- ANIA_03815 (protein spaA)
- ANIA_04463 (clathrin heavy chain)
- ANIA_03589 (dynactin subunit 2)
- ANIA_03732 (DUF2013 domain-containing protein)
- ANIA_08065 (actin-related protein 2/3 complex subunit 3)
- ANIA_06341 (coronin)
- ANIA_00317 (EF hand domain protein)
- ANIA_00140 (actin-related protein 3)

Identifier: GO:0015629
Parent terms: is a cytoskeleton
Child terms with annotated genes: dynactin complex (5); actin filament (7); Arp2/3 protein complex (7); F-actin capping protein complex (2); myosin complex (7); cortical actin cytoskeleton (44); actin filament bundle (5); actomyosin (1); actin-based cell projection (1); mating projection actin fusion focus (2)
